# crossover junction DNA endonuclease activity

Organism: Arabidopsis thaliana
Source: Gene Ontology annotations
Aspect: molecular function
Evidence codes: IBA biological aspect of ancestor; IDA direct assay; IEA electronic annotation

Catalysis of the endonucleolytic cleavage at a junction such as a reciprocal single-stranded crossover between two homologous DNA duplexes (Holliday junction).

Genes annotated directly (8):
- AT1G01880 (5'-3' exonuclease family protein): enables, IDA PMID:25037209
- AT2G26840 (MutS2): enables, IDA PMID:28495749; IEA; IBA
- AT2G30350 (Excinuclease ABC, C subunit, N-terminal): enables, IDA PMID:35412622
- AT3G43910 (MutS2): enables, IEA; IBA
- AT3G48900 (single-stranded DNA endonuclease family protein): enables, IDA PMID:25037209
- AT5G39770 (Restriction endonuclease, type II-like superfamily protein): enables, IEA; IBA
- MUS81 (Restriction endonuclease, type II-like superfamily protein): enables, IEA; IBA
- RAD51C (RAS associated with diabetes protein 51C): contributes to, IBA

Identifier: GO:0008821
Synonyms: crossover junction endodeoxyribonuclease activity; crossover junction endoribonuclease activity; endodeoxyribonuclease RUS activity
Parent terms: is a DNA endonuclease activity, producing 3'-phosphomonoesters
